microRNA set: UAGCCUU
Species: Mus musculus
Database: miEAA, miRBase Seed family mature

microRNAs (2):
mmu-miR-7073-3p, mmu-miR-6365
